Transcription factor: TSC22D1 (TSC22 domain family member 1)
Species: Homo sapiens
Database: ChEA3 tissue library, upper GI
Content: genes co-expressed with the factor in samples of this tissue

Co-expressed genes (300):
ZFAND2A, CTD-3145H4.1, SUMO2, DNAJB1, CD83, NDUFC2, FOXF1, STARD6, PBX3, RERG, NPPC, UBTFL8, TCF21, EIF1, HMGN1P20, MEOX2, ITM2A, RPL39P36, RP11-522B15.1, SRSF7, RP11-407P18.1, UBA52P7, CACNA1E, CIRBP, PHYHIPL,
COXFA4, LINS1, RP11-713H12.2, BTF3L4, TMEM221, ENPP3, MYL6, GGCX, EIF1B, IFT43, TCEAL7, C1QTNF4, LUZP2, H3-3A, KCND2, HSPB6, PKMP3, RBP1, NFIA, NDUFAF2, FEZ1, RBMS3, TRABD2B, OLFML3, NSUN5P2,
BMPR1A, LOC102724594, GABARAP, SNRPN, SH3GL1P1, EGR1, FOXP2, HPCA, MTRNR2L12, SUCLG2P4, CLEC4D, SPARCL1, ISOC1, TXN2, NUPR1, SCRG1, PSIP1, GADD45G, BEX3, PAQR8, USP32P2, ISCA2, AC005776.1, ALG9, PWP1,
AC016549.1, AKR7A2, RP11-478C6.6, MEIS2, NREP, SPDYE21, APPL1, SAP18, RP11-144C15.2, CACYBP, DUXA, CYP4F8, FAM171B, COX7A1, C5orf24, ST8SIA3, NAALADL1, NDUFB7, ATP8A2P1, TMEM178B, RP1-182O16.1, RPL26L1, CAMLG, ZC4H2, MED30,
RPS18P9, RP11-422P24.9, CEP68, HSPE1P27, RP11-697E2.6, MICOS10, RUNX1T1, SERPINE2, RP11-486A14.1, EMC6, ZNF334, RNF150, MTND1P10, NDUFB6, ATP5PF, ETAA1, KCNH2, EID1, FXYD6, TGM2, RBFOX2, APBB1, PXDNL, SNRPGP8, NGRN,
RP5-1136G2.1, NOVA1, CD200, CTA-276O3.4, SMIM10L1, RP11-136C24.1, CCL11, PDCD6IPP2, GABRB3, NDUFS4, SORCS3, ZNF518B, ACAA2, TSPOAP1, AC009965.1, SEC63P1, LTBP3, PAX3, PRH1, GPC3, PRKAA2, SERTAD1, SRP14, MT-ATP6, TBCA,
SNRPE, DYNLL1, PTN, KMT2E, CTD-2545M3.6, JUND, ZC3H7A, PIPSL, SPDYE20P, MGMT, S1PR2, C1QTNF3, SCG5, AP4M1, TCEAL5, RBMX2, LMO4, CAMK4, PTRHD1, LSM3, NDUFC1, NMNAT2, FAU, TIMM8B, RPL9P5,
SNX29P1, ELOVL3, WASH2P, OSCP1, GALNT13, MMACHC, PLAC9, PDGFD, LIMS1, MAGED4B, FAM43A, AP000620.1, SMU1, RPL21P116, RP11-229P13.27, RPL34P21, PLK5, GAL3ST4, ELN, PRR32, AMZ2P1, MATN2, RP4-799P18.5, IPO7P2, FBN2,
FXYD1, HCFC2, LATS2, DCLK2, TRAPPC1, MFAP4, RP11-507M3.1, TCEAL3, DORIP1, RP11-724O16.1, CHURC1, HSP90AB7P, CATSPERE, NUDT12, G6PC1, MIF, LSAMP, ZC3H8, TMSB15A, HOXD3, COMMD6, ANKRD53, SNRPD1, POP4, SERF2,
SLCO1A2, COX6B1, TUBB2B, PLCZ1, HAPLN1, SYF2, PROX1, H2BW2, KBTBD11-OT1, C19orf53, STMN4, TBPL1, PDLIM4, UBE2E3, ACVR2A, ZNF69, MAPK10, COPZ1, COLEC11, MT-CYB, TGS1, CDC42EP2, ASPRV1, TMEM126B, CRELD1,
FGF7, SYT11, FERMT2, MTPAP, VAMP2, FOS, YTHDC1, SBK1, ZNF155, EFHC2, KIF26B, C1orf50, PHPT1, RP11-182J1.14, COL21A1, ATL1, DUSP1, SF3B5, ELMO1, PDE1B, MAGED2, PDLIM3, FOLH1, CCDC88A, UCHL1,
CCDC43, PNKD, NENF, TASP1, CADM1, MT-ND3, BRF2, TTC33, SVBP, CD63, CH17-60O17.11, IGHVII-44-2D, RCBTB2, BCL2, CCDC112, PPP1R15A, AC027612.6, SELENOW, DLK1, PIGP, LIX1L, CLIP3, PRR4, CEP97, GUCY1A2
